smooth endoplasmic reticulum
Homo sapiens, Harmonizome dataset GO Cellular Component Annotations 2023

The smooth endoplasmic reticulum (smooth ER or SER) has no ribosomes attached to it. The smooth ER is the recipient of the proteins synthesized in the rough ER. Those proteins to be exported are passed to the Golgi complex, the resident proteins are returned to the rough ER and the lysosomal proteins after phosphorylation of their mannose residues are passed to the lysosomes. Glycosylation of the glycoproteins also continues. The smooth ER is the site of synthesis of lipids, including the phospholipids. The membranes of the smooth ER also contain enzymes that catalyze a series of reactions to detoxify both lipid-soluble drugs and harmful products of metabolism. Large quantities of certain compounds such as phenobarbital cause an increase in the amount of the smooth ER. (Gene Ontology, GO_0005790)

Link: http://amigo.geneontology.org/amigo/term/GO:0005790
Set type: cellular component
Association: gene-cellular component associations from curated gene annotations
Measurement: association by literature curation

Genes (20):
- SLMAP (sarcolemma associated protein)
- FTCD (formimidoyltransferase cyclodeaminase)
- HYOU1 (hypoxia up-regulated 1)
- MYO1D (myosin ID)
- RYR2 (ryanodine receptor 2)
- ERP29 (endoplasmic reticulum protein 29)
- AQP8 (aquaporin 8)
- TTYH1 (tweety family member 1)
- HSD3B2 (hydroxy-delta-5-steroid dehydrogenase, 3 beta- and steroid delta-isomerase 2)
- PSEN1 (presenilin 1)
- RYR1 (ryanodine receptor 1)
- RYR3 (ryanodine receptor 3)
- HSD3B1 (hydroxy-delta-5-steroid dehydrogenase, 3 beta- and steroid delta-isomerase 1)
- APOB (apolipoprotein B)
- SYVN1 (synoviolin 1)
- TH (tyrosine hydroxylase)
- STX17 (syntaxin 17)
- CASQ1 (calsequestrin 1)
- GBA2 (glucosylceramidase beta 2)
- RPL10 (ribosomal protein L10)
